Organism: Homo sapiens
Source: Enrichr library ARCHS4 TFs Coexp
Set type: genes whose expression correlates most with the named gene across public RNA-seq samples
Resource: http://amp.pharm.mssm.edu/archs4

Genes (299):
ABCA17P, AC005336.5, AC007875.2, AC010733.5, AC027612.3, AC093106.4, AC105342.1, AC108039.3, AC118758.1, AC136352.3, AC245100.1, AL109927.1, AMFR, ANKRD26P4, AP000281.1, AP1S2, APBB1IP, ARAP2, ARHGAP15, ARHGAP4, ARHGDIB, ARHGEF6, ARPC2, ASTE1, ATF2,
AZIN2, BACH1, BAZ1A, BMS1P8, BTBD7, C16orf54, C1orf162, CARD8, CASP8, CAT, CBLL1, CCDC18, CCIN, CD300A, CD300C, CD34, CD37, CD53, CD69, CD74, CDC42SE2, CDK17, CH17-125A10.1, CHMP1B, CHST11,
CIDEB, CKLF, CNOT10, CNOT6L, CNPY3, CNTRL, COG2, CRTC2, CTB-167G5.3, CTC-575D19.1, CTD-2319I12.10, CTD-2587H24.1, CUL3, CYTH4, CYTIP, DAPK2, DCANP1, DCK, DOCK2, DOCK8, DUSP1, DUSP18, EMB, ERLEC1, FAM30B,
FAM30C, FAM50B, FBXL8, FBXW4, FCHO1, FCHSD2, FLI1, FLOT2, FLT3, FOXL2NB, FUT7, GALNTL5, GAPT, GGA2, GIT2, GLIPR1, GLULP4, GNAI1, GNAQ, GOLGA8N, GPR183, GPR65, GS1-114I9.3, GS1-257G1.1, GSTK1,
HCCS, HCG4P11, HCG4P8, HDDC3, HDGFP1, HERC6, HERPUD1, HLA-DPB1, HLA-DQB2, HMGN1, HOXA7, HOXB2, HSPE1P18, IGFL2, IGHJ1, IGLV5-52, IKZF1, IL17RA, IL2RG, IL7R, INPP5D, IQGAP2, IRF7, IRF8, ITGA4,
JAML, KCNG2, KRT8P3, LAIR1, LAT2, LATS2, LCP1, LCP2, LDAH, LILRA4, LIME1, LPAR6, LRRC8C, LRRFIP1, LSP1, LST1, LTB4R2, MAP4K5, MGAT4A, MILR1, MR1, MRFAP1L1, MRM2, MTBP, MTND4P30,
MYO1H, MZB1, N4BP2L1, NAA35, NCF4, NDUFB4P11, NFKBIA, NHP2P1, NPM1P18, NPM1P19, NPM1P39, NPM1P6, NXF1, ORAI2, P2RX1, P2RY14, PABIR2, PABPC1L, PAK2, PARVG, PCM1, PEBP1P3, PECAM1, PLA2G15, PLD4,
PPIAL4F, PPM1J, PPP2R5A, PPP2R5C, PPP3CC, PRAM1, PRR34, PTPN7, PTPRCAP, PTPRE, PXMP4, RAC2, RASA2, RASSF5, RBM15, RCSD1, RFLNB, RNASE6, RNF149, RP1-228H13.1, RP11-1305N21.3, RP11-173G21.1, RP11-1O7.1, RP11-240E2.2, RP11-244E17.1,
RP11-248C1.3, RP11-24M17.3, RP11-274B21.3, RP11-432N13.2, RP11-449L13.2, RP11-460N20.4, RP11-467L13.5, RP11-471B18.1, RP11-56M3.1, RP11-57C19.2, RP11-5P22.1, RP11-693N9.2, RP11-729L2.2, RPL18AP15, RPL21P33, RPL23AP6, RPL34P6, RPL7AP66, RPL7P41, RPL7P6, RPL9P7, RPSAP29, RPSAP36, RPSAP39, RPSAP54,
RPSAP74, RRAGC, RUNX1, SAMHD1, SCAF8, SCT, SDHAP2, SEL1L3, SELL, SETSIP, SGK3, SH2D3C, SH3KBP1, SIDT1, SIGLEC22P, SIRPD, SKAP2, SLC12A6, SLC2A3P4, SLC30A9, SLFN11, SMIM15, SMIM3, SMIM5, SPAST,
SPMAP2, SPNS3, SRGN, STAMBPL1, STING1, STK17B, STYX, SUGP1, SUPT20HL1, SYF2P2, SYK, TAPBPL, TASL, TMEM109, TMEM268, TPP1, TPT1P10, TRADD, TRAM1, TRBVB, TRGV10, TRIM13, TRIM22, TRIM38, TRIM4,
TRIM52, TRMT10B, TRMT112P3, TSC22D3, TSNAX, TWF1P1, UBLCP1, UNC93B1, UNC93B6, UPRT, USP29, VPREB1, VPS13C, WBP11, XKR8, YES1P1, ZBTB35, ZBTB48, ZFP3, ZFP36L2, ZMYM5, ZNF408, ZNF546, ZNF839

Gene list: RUNX2 human tf ARCHS4 coexpression
